Organism: Homo sapiens
Source: DisGeNET, all sources
Class: Finding

Score 0.1 to 0.3 (23):
BMP4, CDH1, DLG1, DLX4, GABRG2, GALT, GNAI3, GRIN2A, IRF6, KCNMA1, MAPT, MSX1, PEX1, PLCB4, NECTIN1, UBB, TP63, ARHGAP29, STAG2, SATB2, SRPX2, GRHL3, KCNMA1-AS1

Disease: Speech articulation difficulties
UMLS: C1865313
